GO term: regulation of hepatocyte growth factor receptor signaling pathway
Species: Homo sapiens
Database: Gene Ontology annotations
Description: Any process that modulates the frequency, rate or extent of hepatocyte growth factor receptor signaling pathway.
Identifier: GO:1902202
Synonyms: regulation of HGF receptor signaling pathway; regulation of HGF receptor signalling pathway
Parent terms: is a regulation of signal transduction
Regulates: regulates hepatocyte growth factor receptor signaling pathway
Child terms with annotated genes: negative regulation of hepatocyte growth factor receptor signaling pathway (1); positive regulation of hepatocyte growth factor receptor signaling pathway (1)
Aspect: biological process
Evidence codes: IBA biological aspect of ancestor; IDA direct assay; IEA electronic annotation; IMP mutant phenotype

Genes annotated directly (3):
- PTPN2 (protein tyrosine phosphatase non-receptor type 2): involved in, IMP PMID:18819921; IEA
- PTPN1 (protein tyrosine phosphatase non-receptor type 1): involved in, IMP PMID:18819921; IEA
- MACC1 (MET transcriptional regulator MACC1): involved in, IDA PMID:19098908; IBA

Further genes annotated to more specific terms (2):
- ADAMTS12 (ADAM metallopeptidase with thrombospondin type 1 motif 12)
- ESM1 (endothelial cell specific molecule 1)
